Organism: Rattus norvegicus
Source: Rat Genome Database disease ontology annotations
Evidence codes: ISO sequence orthology

Genes annotated directly (1):
- Cnr2 (cannabinoid receptor 2): ISO from CTD PMID:34537380

Disease: Anterior Cruciate Ligament Injuries
Sprain or tear injuries to the ANTERIOR CRUCIATE LIGAMENT of the knee.
Identifier: DOID:9000920
Synonyms: ACL Injuries; ACL Injury; ACL Tear; ACL Tears; Anterior Cruciate Ligament Injury; Anterior Cruciate Ligament Tear
Parent terms: is a Knee Injuries
